Organism: Bos taurus
Source: Gene Ontology annotations
Aspect: cellular component
Evidence codes: IBA biological aspect of ancestor; IEA electronic annotation; ISS sequence or structural similarity

Genes annotated directly (2):
- TMED10 (transmembrane p24 trafficking protein 10): is active in, IBA | located in, ISS
- VMA22 (vacuolar ATPase assembly factor VMA22): located in, ISS; IEA

Genes annotated directly: located in, IEA (11):
- SMN2 (survival of motor neuron 2, centromeric)
- DIPK2A (divergent protein kinase domain 2A)
- COPE (COPI coat complex subunit epsilon)
- CIDEB (cell death inducing DFFA like effector b)
- LOC614882 (coiled-coil domain-containing protein 115)
- ARCN1 (archain 1)
- COPB1 (COPI coat complex subunit beta 1)
- COPA (COPI coat complex subunit alpha)
- COPG2 (COPI coat complex subunit gamma 2)
- PACS1 (phosphofurin acidic cluster sorting protein 1)
- PACSIN1 (protein kinase C and casein kinase substrate in neurons 1)

Further genes annotated to more specific terms (9):
COPB2, COPZ1, COPG1, KDELR3, SCYL1, TMED3, KDELR1, KDELR2, COPZ2

GO term: COPI-coated vesicle
A vesicle with a coat formed of the COPI coat complex proteins. COPI-coated vesicles are found associated with Golgi membranes at steady state, are involved in Golgi to endoplasmic reticulum (retrograde) vesicle transport, and possibly also in intra-Golgi transport.
Identifier: GO:0030137
Parent terms: is a Golgi-associated vesicle; is a coated vesicle
Child terms with annotated genes: COPI-coated vesicle membrane (15)
